# ubiquitin-ubiquitin ligase activity

Organism: Aspergillus nidulans FGSC A4
Source: Gene Ontology annotations
Aspect: molecular function
Evidence codes: IBA biological aspect of ancestor; IEA electronic annotation

Isoenergetic transfer of ubiquitin from one protein to an existing ubiquitin chain via the reaction X-ubiquitin + Y-ubiquitin = Y-ubiquitin-ubiquitin + X, where both the X-ubiquitin and Y-ubiquitin-ubiquitin linkages are thioester bonds between the C-terminal glycine of ubiquitin and a sulfhydryl side group of a cysteine residue.

Genes annotated directly (2):
- ANIA_10556 (ubiquitin-ubiquitin ligase UFD2): enables, IBA; IEA
- hulA: enables, IEA

Identifier: GO:0034450
Synonyms: E4
Parent terms: is a ubiquitin protein ligase activity
